autosomal recessive sensory neuropathy with spastic paraplegia
Caenorhabditis elegans, Alliance of Genome Resources disease annotations

A hereditary sensory and autonomic neuropathy that has material basis in homozygous mutation in the CCT5 gene on chromosome 5p15.2.

Identifier: DOID:0061188
Synonyms: CCT5-RELATED DISORDER; HEREDITARY SENSORY AND AUTONOMIC NEUROPATHY WITH SPASTIC PARAPLEGIA
Parent terms: is a hereditary sensory and autonomic neuropathy; is a autosomal recessive disease; is a motor peripheral neuropathy
Evidence codes: IEA electronic annotation

Associated genes (1):
- cct-5 (T-complex protein 1 subunit epsilon): implicated via orthology, IEA based on CCT5 (Hsa)
